# leading strand elongation (GO:0006272)

Organism: Homo sapiens
Source: miEAA, GO Annotations indirect mature

microRNAs (78):
hsa-miR-665, hsa-miR-4720-5p, hsa-miR-1276, hsa-miR-6882-3p, hsa-miR-145-3p, hsa-miR-4728-3p, hsa-miR-7855-5p, hsa-miR-5580-5p, hsa-miR-7-5p, hsa-miR-4311, hsa-miR-2392, hsa-miR-4642, hsa-miR-18a-5p, hsa-miR-1200, hsa-miR-124-3p, hsa-miR-8069, hsa-miR-6804-5p, hsa-miR-92a-3p, hsa-miR-222-3p, hsa-miR-583, hsa-miR-4709-3p, hsa-miR-155-5p, hsa-miR-597-3p, hsa-miR-30a-5p, hsa-miR-6760-5p,
hsa-miR-8085, hsa-miR-3162-5p, hsa-miR-378a-5p, hsa-miR-153-3p, hsa-miR-3185, hsa-miR-324-5p, hsa-miR-766-3p, hsa-miR-515-5p, hsa-miR-542-3p, hsa-miR-7161-5p, hsa-miR-544b, hsa-miR-1321, hsa-miR-5192, hsa-miR-2909, hsa-miR-4756-5p, hsa-miR-548u, hsa-miR-222-5p, hsa-miR-26b-5p, hsa-miR-615-3p, hsa-miR-3145-3p, hsa-miR-4324, hsa-miR-5588-5p, hsa-miR-2115-5p, hsa-miR-4760-5p, hsa-miR-5580-3p,
hsa-miR-4756-3p, hsa-miR-193b-3p, hsa-miR-4790-5p, hsa-miR-18a-3p, hsa-miR-488-5p, hsa-miR-376a-5p, hsa-miR-374c-3p, hsa-miR-877-5p, hsa-miR-4799-3p, hsa-miR-5002-5p, hsa-miR-6866-5p, hsa-miR-8061, hsa-miR-219a-2-3p, hsa-miR-93-5p, hsa-miR-6768-3p, hsa-miR-10b-3p, hsa-miR-6885-3p, hsa-miR-299-5p, hsa-miR-3925-3p, hsa-miR-6731-5p, hsa-miR-4739, hsa-miR-24-3p, hsa-miR-519e-5p, hsa-miR-8087, hsa-miR-16-1-3p,
hsa-miR-4753-5p, hsa-miR-219b-3p, hsa-miR-3605-5p
